# POU5F1B (POU class 5 homeobox 1B)

Organism: Homo sapiens
Source: ChEA3 tissue library, breast
Content: genes co-expressed with the factor in samples of this tissue

Co-expressed genes (300):
CLXN, DLEU1, MYT1L, SLCO1A2, DUX4L18, AC013467.1, ANKRD62, STK31, PLA2G2C, ZNF169, FAM166AP2, FERRY3, AANAT, CELP, NDE1P2, PSG8, ALK, RP11-231P20.6, CLUHP4, RP11-390M11.1, EFL1P1, C17orf75, OR51C4P, CCDC42, RP11-567M21.3,
RPL23AP87, CPA1, FAM166AP9, CTD-2299I21.1, DRD5P1, DNAH7, WDR95P, RP11-485B17.9, PSAPL1, SERPINA13P, FAM231C, RP11-745K9.2, RP11-382D8.5, OTUD7A, ECEL1P1, OR51A6P, AKNAD1, DRD5, RANP7, RPL35P9, RP11-323K10.1, OR51A9P, MAGEB3, KRT18P29, IFIT1P1,
AC018880.1, TUBBP8, HMHB1, AC006499.5, BPIFC, RP4-659I19.1, RP11-586K12.5, CTD-3051L14.13, CSH1, DPP3P1, CSH2, OR2T1, NANOS2, AQP7P3, CTB-60E11.12, RP4-775D17.1, RP11-615J4.4, MAGEA7P, RP11-272J7.6, AC006499.4, RP11-1315F8.2, RP3-358H7.1, RP11-726G23.11, AC092570.3, APOL5,
RP11-14J7.7, AVP, SKOR1, IGKV1OR2-3, RP11-944L7.6, IGHV3-57, CTD-2183H9.7, HMGA1P7, GAPDHP49, SNAI1P1, TRAV22, ZYG11AP1, RP11-282M16.1, TMEFF2, VN1R7P, MCCD1P1, ARF4P3, CDX1, CRYGC, HAUS1P3, RP11-145A3.4, CCND2P1, RP11-537I16.2, AC006509.4, MTCO2P31,
CTD-2224J9.7, PGBDF, OR4F21, CH17-53B9.4, ESRRAP2, ZNF534, RP11-192I24.1, RP11-460B17.1, DIPK1C, CCDC32, RP11-72M10.5, RP11-63P12.2, RP3-431A14.4, KRT18P15, SMARCE1P2, HSCB, BTF3L4P1, OR4K4P, TVP23BP1, RP11-454P7.3, WFDC5, LRMDA, RP11-195F19.5, RP11-374I15.1, PLA2G4C,
RABAC1, THAP2, CYP2C61P, RP11-598D12.4, OR10G7, FAM90A13, CT47A1, RP11-326I11.1, POM121L1P, RNF19BPX, RP11-364B14.3, RP11-244E17.1, AC009948.7, CLDN24, MEF2AP1, PABIR3, C10orf71, LAMB4, RP3-468B3.4, PRR23D2, PRR23D1, RP11-549A6.1, RP11-529I21.2, TBC1D3P2, FCHO1,
ZNF321P, OR52J2P, KRT84, AC009303.3, RPL14P5, ASB11, DYNLL1P4, ST13P6, BTF3L4P4, TRBV6-3, AIPL1, IGLV3-29, AQP7P4, AMDHD1, RP11-307A17.2, RP11-809N15.3, RNASEL, TERF1P3, PPIAP10, TRBV4-2, TRBV6-2, BNIP3P37, BBS5, PRDX3P2, TGFBR3L,
CTC-281F24.3, NHLH2, RPL23AP53, AOX3P, CFAP97D1, AC019178.2, SERPINA9, RP11-864N7.1, AC007016.3, RP11-157E21.2, FUT1, PSTPIP1, PUDPP2, BRS3, SLC6A7, ZNF253, CTC-463N11.1, CTD-2568A17.1, OR4A8, POM121L8P, TAF8, CRP, HNRNPA1P43, RP11-244F12.1, RP11-320N7.1,
HAMP, GNPATP, SETP21, RP11-1006G14.5, MSANTD1, OR5P4P, FAM221A, RAD51D, GPR32P1, LMNTD1, RP11-644F5.10, ZNF791, TRIM53BP, IPMKP1, FLACC1, RP11-208P4.1, GOLGA8T, CYP4F3, ST8SIA5, CAMKMT, DHODH, CCDC163, OPALIN, CNGA4, AP006285.1,
AP006285.2, FRG2C, ELK2AP, TSLIG3C, RHO, SLC22A20P, ELK2BP, VSIG1, AC009477.7, SLC2A6, PEX12, TSSC2, EIF3G, RP11-421N10.1, KCNK17, OR5K1, SKIDA1, RP13-565O16.2, RP4-701O16.5, RGS12, DAPK2, ZNF345, DEFB108E, ODAD1, SIDT1,
PADI6, PIK3IP1, RP5-961K14.2, AP000347.2, ATP1A4, NAP1L6P, KRTAP5-2, MTND4P30, HPCAL4, NPAP1P3, TIMM23B, LRRTM3, KRT18P6, OR52W1, TBPL2, SETDB2, RP11-762H8.2, OSM, UNC119, RP1-19N1.1, BCAP31P2, ENPP6, RP11-386I14.2, NAA16, CD160,
NMNAT1, SPACA6, C10orf143, AC004066.2, RP11-1223D19.5, UBXN2A, MRTFA, OR10G4, ELOCP18, EEF1GP4, OR7D2, FOXL2NB, CTC-539A10.7, DACT3, SMIM43, RP5-1198O20.5, TYRO3, OXT, RP11-429P3.2, TANGO2, C2CD3, KCNA5, ABHD18, TCEANC2, NKAPP1
